# nephronophthisis 15

Organism: Mus musculus
Source: Alliance of Genome Resources disease annotations
Evidence codes: IEA electronic annotation

A nephronophthisis that has material basis in homozygous or compound heterozygous mutation in the CEP164 gene on chromosome 11q.

Associated genes (1):
- Cep164 (centrosomal protein 164): implicated via orthology, IEA based on CEP164 (Hsa)

Identifier: DOID:0111123
Synonyms: CEP164-RELATED CONDITION; NPHP15
Parent terms: is a nephronophthisis
